negative regulation of vascular associated smooth muscle cell apoptotic process
Canis lupus familiaris, Gene Ontology annotations

Any process that stops, prevents or reduces the frequency, rate or extent of vascular associated smooth muscle cell apoptotic process.

Identifier: GO:1905460
Synonyms: down regulation of vascular associated smooth muscle cell apoptotic process; down regulation of vascular smooth muscle cell apoptotic process; down regulation of VSMC apoptotic process; down-regulation of vascular associated smooth muscle cell apoptotic process; down-regulation of vascular smooth muscle cell apoptotic process; down-regulation of VSMC apoptotic process
Parent terms: is a negative regulation of smooth muscle cell apoptotic process; is a regulation of vascular associated smooth muscle cell apoptotic process
Regulates: negatively regulates vascular associated smooth muscle cell apoptotic process
Aspect: biological process
Evidence codes: IEA electronic annotation

Genes annotated directly (1):
- DNMT1 (DNA methyltransferase 1): involved in, IEA
